Organism: Gallus gallus
Source: Gene Ontology annotations
Aspect: cellular component
Evidence codes: IEA electronic annotation

Genes annotated directly (2):
- SNTG2: part of, IEA
- SNTG1: part of, IEA

GO term: syntrophin complex
A protein complex that includes alpha-, beta1-, beta2-syntrophins and syntrophin-like proteins; the syntrophin complex binds to the second half of the carboxy-terminal domain of dystrophin; also associates with neuronal nitric oxide synthase.
Identifier: GO:0016013
Parent terms: is a plasma membrane protein complex; part of dystrophin-associated glycoprotein complex
